Organism: Mus musculus (genes given as human orthologs)
Source: Harmonizome dataset MPO Gene-Phenotype Associations
Set type: phenotype
Association: gene-phenotype associations from phenotyping studies of knockout mice
Measurement: association by various assays depending on phenotype

Genes (1):
SLC12A2

Set: abnormal boettcher cell morphology
any structural anomaly of the polyhedral cells located on the basilar membrane beneath the Claudius cells in the basal turn of the cochlea, and considered supporting cells for the organ of Corti; Boettcher cells interweave with each other, project microvilli into the intercellular space, show high levels of calmodulin, and may be involved in mediating Ca(2+) regulation and ion transport (Mammalian Phenotype Ontology, MP_0011739)
Link: http://www.informatics.jax.org/searches/Phat.cgi?id=MP:0011739
